GO0030318 melanocyte differentiation
Rattus norvegicus, miEAA, miRWalk GO mature

microRNAs (5):
rno-miR-1-3p, rno-miR-15b-5p, rno-miR-16-5p, rno-miR-182, rno-miR-96-5p
